Relations of Homo sapiens KLF2 in MSigDB transcription factor motif sets, through Pathway Commons

KLF2 has its expression controlled by FOXN1; GATA1; PAX3; SP1.